lipoteichoic acid binding (GO:0070891)
Mus musculus, miEAA, GO Annotations indirect mature

microRNAs (6):
- mmu-miR-124-3p
- mmu-miR-34a-5p
- mmu-miR-466d-5p
- mmu-miR-466i-5p
- mmu-miR-466k
- mmu-miR-466l-5p
